# PMC2910728__F6

Organism: Homo sapiens
Source: Harmonizome dataset PFOCR Pathway Figure Associations 2024
Set type: pathway
Association: protein-pathway associations extracted from figures in published literature
Measurement: association by literature curation

Absence of Inhibin Alpha and Retinoblastoma Protein Leads to Early Sertoli Cell Dysfunction (Pathway Figure Optical Character Recognition, )

Genes (10):
E2F1, CDKN2A, CCND2, CCND1, CDK4, FSHR, SMAD3, ACVR1, APAF1, BBC3

Study: PMC2910728
Link: https://pfocr.wikipathways.org/figures/PMC2910728__F6.html
